glycosylceramide metabolic process
Canis lupus familiaris, Gene Ontology annotations

The chemical reactions and pathways involving glycosylceramides, any compound formed by the replacement of the glycosidic hydroxyl group of a cyclic form of a monosaccharide (or derivative) by a ceramide group.

Identifier: GO:0006677
Synonyms: glycosylceramide metabolism
Parent terms: is a ceramide metabolic process; is a glycosphingolipid metabolic process
Child terms with annotated genes: glucosylceramide metabolic process (6); galactosylceramide metabolic process (4); glycosylceramide catabolic process (4)
Aspect: biological process
Evidence codes: IEA electronic annotation

Genes annotated directly (2):
- ST6GALNAC6 (ST6 N-acetylgalactosaminide alpha-2,6-sialyltransferase 6): involved in, IEA
- ST6GALNAC3 (ST6 N-acetylgalactosaminide alpha-2,6-sialyltransferase 3): involved in, IEA

Further genes annotated to more specific terms (9):
- UGCG (UDP-glucose ceramide glucosyltransferase)
- GBA2 (glucosylceramidase beta 2)
- GBA3 (glucosylceramidase beta 3)
- UGT8 (UDP glycosyltransferase 8)
- GALC (galactosylceramidase)
- B4GALT3 (beta-1,4-galactosyltransferase 3)
- GBA1 (glucosylceramidase beta 1)
- B3GALT2 (beta-1,3-galactosyltransferase 2)
- FA2H (fatty acid 2-hydroxylase)
